negative regulation of glycoprotein biosynthetic process
Macaca mulatta, Gene Ontology annotations

Any process that decreases the rate, frequency, or extent of the chemical reactions and pathways resulting in the formation of a glycoprotein, a protein that contains covalently bound glycose (i.e. monosaccharide) residues; the glycose occurs most commonly as oligosaccharide or fairly small polysaccharide but occasionally as monosaccharide.

Identifier: GO:0010561
Parent terms: is a negative regulation of macromolecule biosynthetic process; is a regulation of glycoprotein biosynthetic process; is a negative regulation of glycoprotein metabolic process
Regulates: negatively regulates glycoprotein biosynthetic process
Child terms with annotated genes: negative regulation of amyloid precursor protein biosynthetic process (6)
Aspect: biological process
Evidence codes: IEA electronic annotation

Genes annotated directly (3):
- MGAT4D (MGAT4 family member D): involved in, IEA
- ACOT8 (acyl-CoA thioesterase 8): involved in, IEA
- MESD (mesoderm development LRP chaperone): involved in, IEA

Further genes annotated to more specific terms (6):
ADAM10 ITM2C ITM2A BACE2 GDPD5 ITM2B
